Organism: Homo sapiens
Source: Harmonizome dataset GeneRIF Biological Term Annotations
Set type: biological term
Association: gene-biological term associations from literature-supported statements describing functions of genes
Measurement: association by literature curation

Genes (277):
MTHFR, KREMEN1, MMP3, GATA3, CTSL, TNFRSF25, ANKH, MMP1, IFNG, KIF22, FGF9, PDGFRB, AMH, SHOX, IL17A, PSCA, DTNBP1, SERPINA1, ELAC2, MAD2L1BP, XRCC3, TNFAIP3, ADIPOQ, IL4R, CD34,
PTPN22, CCND1, CHRDL2, FLT3LG, F5, TNFRSF6B, FCRL3, PEPD, HGF, ADD1, F2, NR4A2, PPP1R3A, SAA1, CST3, TLR1, BECN1, LEP, COL18A1, GZMB, MBL2, HLA-B, PIK3CG, COL2A1, DPP4,
IL36B, VKORC1, RUNX2, ESR1, BMP5, MYC, IL18, IL6, PF4, BMP7, MDM4, CREB1, S100A12, IRF5, MICA, AGER, LAYN, PON1, TNFSF11, CYP1A1, MMP12, MEF2C, CRH, BAX, ADAMTS4,
XPC, ADORA3, MEFV, SLC25A40, CXCL8, GLI2, NAT1, CXCL10, ANXA2, RET, CTLA4, UPP2, YWHAG, CCL5, CYP2D6, RGS4, IL15, GSTO2, VIP, APOE, GHRL, TRPV1, GH1, CXCL5, GSTP1,
HSPG2, CMKLR1, MCL1, TNFRSF11B, IL16, PTGS2, TF, HSPA1A, RXFP1, MME, MGMT, PRRX1, BCL2, IRF4, ENG, RYR2, SLC2A10, IL7R, DEFA1, CHST3, NOS2, RAD51AP1, DCLRE1C, IL7, CRP,
TNFRSF1A, LRP5, PRL, WDR17, KRAS, CXCL16, PLA2G4A, NT5E, ECE1, MDM2, INS, TNFRSF10B, LMNA, SLC6A3, MMP13, EZH2, NRG1, PLOD2, ADORA2A, RAD54L, WNT4, IL3, FLT1, ID2, NOD2,
PITX1, TAC1, IL10, CFLAR, TNFRSF14, ADH1B, BTLA, TTR, ASH2L, MAP3K5, COL5A1, ERCC5, IL1B, NQO1, AQP1, DNMT3B, BSG, SELE, RBBP5, MATN3, BRCA1, GADD45B, HLA-DRB1, ADRB3, TNC,
BMP6, NFKB1, SELP, GSTT1, PSORS4, CXCL12, SNAI1, MAPK8, PLEKHA1, CDKN2A, ARMS2, FOXP3, YWHAH, SOST, TGM1, GSTO1, TYROBP, TRAF1, FAP, NIN, CHRNA7, TGFB1, TWIST1, IFNL1, ADH1C,
MIR18A, GRP, TIMP4, DKK1, FSTL1, PRG4, CHGA, SPP1, HMOX1, SETDB1, TMEM107, DEK, APOA1, RARRES2, INHBB, BDNF, GCH1, CALCA, CD163, CYP2E1, ADRB2, COMP, FAM53B, IL1A, NAT2,
CD44, PTK2, IHH, ACE, EGFLAM, ANXA5, MMP2, MIF, TNF, CCL2, HTRA1, TLR3, CTSB, CYTL1, COMT, KMT2A, GNB1, MLANA, PADI4, GALNS, PTH, IL4, TLR2, VEGFA, MMP9,
TNFSF10, CA2, B3GALT6, COL1A1, CTSS, BIRC5, DRD4, CASP3, FLNB, FGFR1, HBA1, NEWENTRY, GHSR, FGF2, IL12A, TLR4, HFE, OGG1, GDF5, IL23A, ENTPD1, SPAG16, IGF1, KATNIP, TP53,
ADAR, ADIPOR1

Gene list: joint
The point of contact between elements of an animal skeleton with the parts that surround and support it. (BRENDA Tissue and Enzyme Source Ontology, BTO_0001686)
